Organism: Drosophila melanogaster
Source: Alliance of Genome Resources disease annotations
Evidence codes: IEA electronic annotation

Associated genes (1):
- dtr (defective transmitter release): implicated via orthology, IEA based on DNAAF1 (Hsa)

Disease: primary ciliary dyskinesia 13
A primary ciliary dyskinesia that is characterized by inner and outer dynein arm defect, immotile cilia, and variable occurence of laterality defects and has material basis in homozygous or compound heterozygous mutation in the LRRC50 gene on chromosome 16q23-q24.
Identifier: DOID:0110618
Synonyms: CILD13; DNAAF1-related condition; DNAAF1-RELATED DISORDERS; primary ciliary dyskinesia 13, with or without situs inversus
Parent terms: is a primary ciliary dyskinesia
